Organism: Mus musculus
Source: Mouse Genome Informatics, Mammalian Phenotype annotations of single-gene genotypes

Genes whose perturbation gives this phenotype (3):
- Dync2li1 (dynein cytoplasmic 2 light intermediate chain 1): Dync2li1<tm1Aar>/Dync2li1<tm1Aar> PMID:15371312
- Hhex (hematopoietically expressed homeobox): Hhex<tm1Rbe>/Hhex<tm1Rbe> PMID:10804184
- Zfp568 (zinc finger protein 568): Zfp568<chato>/Zfp568<chato> PMID:18701545

Further genes annotated to more specific terms (2):
Cnbp, Cripto

Phenotype: abnormal anterior definitive endoderm morphology
any structural anomaly of the mesendoderm which first migrates from the node and evolves into the foregut, from which pancreas, liver and lungs will eventually emerge
Identifier: MP:0008926
Synonyms: abnormal ADE
Parent terms: is a abnormal embryonic tissue morphology
Child terms with annotated genes: absent anterior definitive endoderm (2)
